Organism: Homo sapiens
Source: DGIdb

Targets (4):
- JAK1 (Janus kinase 1): GuideToPharmacology
- JAK3 (Janus kinase 3): GuideToPharmacology
- TYK2 (tyrosine kinase 2): GuideToPharmacology
- JAK2 (Janus kinase 2): GuideToPharmacology

Compound: SJ988497
